Norovirus Hu/Norwalk/10236/2009/VNM capsid protein VP1 (gene: VP1)
Homo sapiens, Enrichr library Virus-Host PPI P-HIPSTer 2020

Set type: human proteins that interact, or are predicted to interact, with a virus or viral protein
Resource: http://phipster.org/

Genes (53):
CDK2, RELA, ENO1, TRIM21, ITGA4, GRK2, TERF1, EP300, SQSTM1, LILRB1, EGFR, HLA-A, ERBB2, CD8A, TARS1, PIK3R1, IGSF8, YWHAB, VCAM1, AP2A1, GRB2, NPM1, CSNK2A1, YWHAE, YWHAH,
SUMO2, MSN, YWHAG, UBC, YWHAQ, STAT1, YWHAZ, SFN, SUMO1, TRIB3, LGALS1, SRC, PSMB6, NFKB1, EZR, B2M, UBD, CTNNB1, STAT3, APP, THBS1, BRCA1, ATM, ERBB3, TERF2,
PSMB9, FN1, HSPA5
